Compound: Pimagedine
Species: Homo sapiens
Database: Probes & Drugs

Targets (17):
- AMPC: biochemical pActivity 5.35
- AOC1 (amine oxidase copper containing 1): inhibitor; biochemical pActivity 6.85
- BLM (BLM RecQ like helicase): biochemical pActivity 6.76
- CCR2 (C-C motif chemokine receptor 2): antagonist
- CYP1A2 (cytochrome P450 family 1 subfamily A member 2): biochemical pActivity 5.1
- CYP3A4 (cytochrome P450 family 3 subfamily A member 4): biochemical pActivity 4.8
- KDM4E (lysine demethylase 4E): biochemical pActivity 4.45
- KMT2A (lysine methyltransferase 2A): biochemical pActivity 4.4
- LEF: biochemical pActivity 4.5
- LMNA (lamin A/C): biochemical pActivity 7.8
- MAPT (microtubule associated protein tau): biochemical pActivity 4.85
- MEN1 (menin 1): biochemical pActivity 4.4
- NFKB1 (nuclear factor kappa B subunit 1): biochemical pActivity 8.46
- NOS1 (nitric oxide synthase 1): biochemical pActivity 5.36
- NOS2 (nitric oxide synthase 2): degrader, inhibitor; biochemical pActivity 5.11; cellular pActivity 4.81
- NOS3 (nitric oxide synthase 3): biochemical pActivity 4.0; cellular pActivity 4.14
- TSHR (thyroid stimulating hormone receptor): biochemical pActivity 5.4
